Organism: Rattus norvegicus
Source: Gene Ontology annotations
Aspect: biological process
Evidence codes: IBA biological aspect of ancestor; IDA direct assay; IEA electronic annotation; IMP mutant phenotype; ISO sequence orthology; ISS sequence or structural similarity; TAS traceable author statement

Genes annotated directly (10):
- Ahr (aryl hydrocarbon receptor): involved in, IDA PMID:26372666
- Carm1 (coactivator-associated arginine methyltransferase 1): acts upstream of or within, ISO
- Esr1: involved in, IBA; ISO
- Esr2: acts upstream of or within, ISO | involved in, TAS PMID:9600083; IEA; IBA; ISO
- Gper1: involved in, IMP PMID:20445128; IBA
- Ppargc1b (PPARG coactivator 1 beta): involved in, ISS; ISO
- Psmc3ip (PSMC3 interacting protein): involved in, IDA PMID:11739747
- Rbfox2 (RNA binding fox-1 homolog 2): involved in, ISS; ISO
- Safb (scaffold attachment factor B): acts upstream of or within, ISO | involved in, IBA
- Taf7 (TATA-box binding protein associated factor 7): acts upstream of or within, ISO

Genes annotated directly: involved in, IEA; ISO (5):
Ccdc62, Ddx17, Ddx5, Ncoa1, Pou4f2

Genes annotated directly: involved in, ISO (4):
- Ar (androgen receptor)
- Defa3 (defensin alpha 3)
- Padi2 (peptidyl arginine deiminase 2)
- Trip4 (thyroid hormone receptor interactor 4)

GO term: estrogen receptor signaling pathway
A nuclear receptor-mediated signaling pathway initiated by an estrogen binding to an intracellular receptor of the nuclear receptor protein family, and ending with regulation of a downstream cellular process, e.g. transcription.
Identifier: GO:0030520
Synonyms: intracellular estrogen receptor signaling pathway; nuclear receptor-mediated estrogen signaling pathway
Parent terms: is a nuclear receptor-mediated steroid hormone signaling pathway
